Organism: Schizosaccharomyces pombe
Source: PomBase single-locus phenotype annotations

Genes whose perturbation gives this phenotype (1):
- gst1 (glutathione S-transferase Gst1): gst1delta (deletion, Enzyme assay data) PMID:12063243

Phenotype: increased glutathione transferase activity during stationary phase
A molecular function phenotype in which the observed rate of glutathione transferase activity is increased in a cell culture in stationary phase.
Identifier: FYPO:0004051
Synonyms: increased glutathione transferase activity in stationary phase
Parent terms: is a increased glutathione transferase activity
